Curated Gene Ontology annotations of one organism
Evidence codes: ISS sequence or structural similarity

5'-3' RNA polymerase activity (molecular function, GO:0034062)
- P15965 (RNA-directed RNA polymerase beta chain): enables, ISS

host cell plasma membrane (cellular component, GO:0020002)
- P19903 (Lysis protein): located in, ISS

Organism: Enterobacteria phage fr
